generation of neurons
Rattus norvegicus, Gene Ontology annotations

The process in which nerve cells are generated. This includes the production of neuroblasts and their differentiation into neurons.

Identifier: GO:0048699
Synonyms: neuron generation
Parent terms: is a neurogenesis
Child terms with annotated genes: neuron migration (190); neuroblast proliferation (35); neuroblast differentiation (5); forebrain generation of neurons (91); neuron differentiation (1275)
Aspect: biological process
Further genes annotated only to more specific terms: 1348
Evidence codes: IBA biological aspect of ancestor; IEA electronic annotation; ISO sequence orthology; ISS sequence or structural similarity

Genes annotated directly (8):
- Celsr2 (cadherin, EGF LAG seven-pass G-type receptor 2): involved in, IEA
- Fgfr1 (Fibroblast growth factor receptor 1): acts upstream of or within, ISO | involved in, IEA
- Gsx2 (GS homeobox 2): involved in, IEA; ISO
- Lrp4 (LDL receptor related protein 4): involved in, IBA
- Pals1 (protein associated with LIN7 1, MAGUK p55 family member): involved in, IBA
- Ptf1a (pancreas associated transcription factor 1a): acts upstream of or within, ISO | involved in, ISS; IEA; ISO
- Six1 (SIX homeobox 1): involved in, IEA; ISO
- Thoc2 (THO complex subunit 2): involved in, IEA; ISO

Genes annotated directly: acts upstream of or within, ISO (10):
Ntf3, Nfib, Tal1, Fgf8, Ascl1, Nfix, Caprin1, Eva1a, Nfia, Lrp6

Genes annotated directly: involved in, ISO (4):
Cit, Cxcr4, Dbn1, Six4
